Organism: Homo sapiens
Source: miEAA, GO Annotations indirect mature

microRNAs (30):
hsa-miR-139-3p, hsa-miR-30a-5p, hsa-miR-6863, hsa-miR-5092, hsa-miR-1301-3p, hsa-miR-30e-5p, hsa-miR-29b-1-5p, hsa-miR-130b-3p, hsa-miR-5091, hsa-miR-6131, hsa-miR-138-5p, hsa-miR-93-5p, hsa-miR-30c-5p, hsa-miR-17-5p, hsa-miR-29b-2-5p, hsa-miR-106b-5p, hsa-miR-92a-3p, hsa-miR-20b-5p, hsa-miR-339-5p, hsa-miR-30b-5p, hsa-miR-20a-5p, hsa-miR-1226-3p, hsa-miR-145-5p, hsa-miR-615-3p, hsa-miR-30d-5p,
hsa-let-7e-5p, hsa-miR-133a-5p, hsa-miR-519d-3p, hsa-miR-19b-3p, hsa-miR-31-5p

microRNA set: protein localization to chromosome (GO:0034502)
